Organism: Canis lupus familiaris
Source: Gene Ontology annotations
Aspect: biological process
Evidence codes: IBA biological aspect of ancestor; IEA electronic annotation

Genes annotated directly (1):
- HDAC3 (histone deacetylase 3): involved in, IBA; IEA

Genes annotated directly: involved in, IEA (27):
- CGGBP1 (CGG triplet repeat binding protein 1)
- CTCF (CCCTC-binding factor)
- GLMN (glomulin, FKBP associated protein)
- GPX1 (glutathione peroxidase 1)
- HDAC1 (histone deacetylase 1)
- HDAC10 (histone deacetylase 10)
- HDAC11 (histone deacetylase 11)
- HDAC2 (histone deacetylase 2)
- HDAC6 (histone deacetylase 6)
- HDAC7 (histone deacetylase 7)
- HDAC8 (histone deacetylase 8)
- KAT8 (lysine acetyltransferase 8)
- KDM1B (lysine demethylase 1B)
- KDM5A (lysine demethylase 5A)
- KMT2E (lysine methyltransferase 2E (inactive))
- MACROH2A1 (macroH2A.1 histone)
- MECP2 (methyl-CpG binding protein 2)
- MSL2 (MSL complex subunit 2)
- MTF2 (metal response element binding transcription factor 2)
- PHB1 (prohibitin 1)
- RNF168 (ring finger protein 168)
- RNF2 (ring finger protein 2)
- SIRT7 (sirtuin 7)
- TDG (thymine DNA glycosylase)
- TET1 (tet methylcytosine dioxygenase 1)
- TET2 (tet methylcytosine dioxygenase 2)
- TET3 (tet methylcytosine dioxygenase 3)

Genes annotated directly: involved in, IBA (4):
EHMT2, HDAC4, KDM1A, METTL23

Further genes annotated to more specific terms (149):
A0A8I3NWU9, A0A8I3NZV6, A0A8I3PE00, A0A8I3PKA5, A0A8I3PLP3, A0A8I3PNX4, A0A8I3PPJ5, A0A8I3PWQ3, A0A8I3Q3X7, A0A8I3QAI9, A0A8I3S8M0, AICDA, ALKBH1, ALKBH4, APOBEC2, ARB2A, ARID5B, ATAD2, ATAD2B, ATF2, ATRX, BAHD1, BAZ2B, BEND3, BMI1,
C19orf84, CBX1, CBX5, CDYL, CENPV, CTCFL, DAXX, DCAF13, DDB1, DNMT1, DNMT3A, DNMT3L, DOT1L, DPPA3, DPY30, EGR1, EP300, EZH1, EZH2, FKBP6, GABRB3, H1-0, H2AC1, H2AC13, H2AC14,
H2AC15, H2AC16, H2AC19, H2AC21, H2AC25, H2AC4, H2AC6, H2AC9, H2AJ, H2AX, HAT1, HELLS, HMGB1, HNRNPK, JARID2, KAT7, KMT2A, KMT2D, LBR, LHX2, LMNA, LMNB1, LMNB2, LOC119864623, LOC119874747,
LOC491808, LRIF1, MACROH2A2, MBD1, MBD2, MBD3, MBD3L1, MEN1, METTL3, MPHOSPH8, MTA1, MYOCD, NRDE2, OGG1, PADI2, PCID2, PHF1, PHF19, PHF2, PIWIL2, POLE3, PPHLN1, PPM1D, PRMT7, RBBP5,
RBM14, RBM15, RBM15B, RIF1, RLIM, RRP8, SAMD7, SDR16C5, SETDB1, SIN3A, SIRT1, SIRT6, SMARCA5, SMARCAD1, SMARCB1, SMARCD1, SMCHD1, SMYD5, SPEN, SPHK2, SPI1, SPOCD1, SPTY2D1, STPG1, STPG4,
SUV39H1, SUV39H2, SUZ12, TASOR, TASOR2, TDRD1, TDRD5, TDRD9, TFAP2C, TNP1, TNRC18, TRIM28, TRIM37, TRMT112, UBR5, UHRF1, UHRF2, VPS72, WBP2, ZDBF2, ZNF445, ZNF512, ZNFX1, ZNHIT1

GO term: epigenetic regulation of gene expression
A process that modulates the frequency, rate or extent of gene expression through chromatin remodeling either by modifying higher order chromatin fiber structure, nucleosomal histones, or cytosine methylation of DNA. Once established, this regulation may be maintained over many cell divisions. It can also be heritable in the absence of the instigating signal.
Identifier: GO:0040029
Synonyms: regulation of gene expression, epigenetic
Parent terms: is a chromatin remodeling; is a regulation of gene expression
Child terms with annotated genes: sex-chromosome dosage compensation (13); epigenetic programming of gene expression (15); negative regulation of gene expression, epigenetic (116); positive regulation of gene expression, epigenetic (38)
